# LC-2-AD

Organism: Homo sapiens
Source: Harmonizome dataset COSMIC Cell Line Gene CNV Profiles
Set type: cell line
Association: gene-cell line associations by copy number variation of gene across cell lines
Measurement: copy number variation by microarray

A immortal human cell line cell that has the characteristics: Adenocarcinoma, moderately diffirentiated. Cell growth is slow. (Cell Line Ontology, CLO_0050073)

High copy number (26):
KCNV1 MIR5194 ASAP1-IT1 ASAP1 CYRIB ADCY8 GSDMC ZNF572 WASHC5 SQLE NSMCE2 TRIB1 CCDC26 LINC00861 SNORA25 LRATD2 PCAT1 MIR1206 MIR1208 MIR1205 MIR1207 LINC02912 CCAT1 POU5F1B MIR1204
PVT1
